very-long-chain enoyl-CoA reductase activity
Candida albicans SC5314, Gene Ontology annotations

Catalysis of the reaction: a very-long-chain 2,3-saturated fatty acyl-CoA + NADP+ = a very-long-chain (2E)-enoyl-CoA + H+ + NADPH. This reaction is the fourth (reduction) step of the four-step fatty acid elongation cycle in the endoplasmic reticulum that extends fatty acids of C-16 or longer with an additional 2-C unit.

Identifier: GO:0102758
Parent terms: is a oxidoreductase activity, acting on the CH-CH group of donors, NAD or NADP as acceptor
Aspect: molecular function
Evidence codes: IBA biological aspect of ancestor

Genes annotated directly (1):
- TSC13: enables, IBA
